Organism: Homo sapiens
Source: ChEA3 tissue library, endocrine glands
Content: genes co-expressed with the factor in samples of this tissue

Co-expressed genes (300):
RP11-744D14.1, RUMY1, HSPE1P7, AC020983.5, ARL6IP1P2, TROAP, NT5DC4, FAM86MP, SPIN2A, HNRNPA1P55, BEX1, UBE2C, LSM3P2, RP11-889L3.4, UBE2T, RP11-54D18.4, KIF4B, CROCCP1, RP4-566D2.1, ARHGEF39, RPS24P6, RP11-445P17.5, HNRNPDP1, AC009963.6, AC010894.4,
RPL7AP57, VDAC3P1, NUFIP1P1, KIR2DP1, RP11-734E19.1, MRPS36P1, RPL6P9, RP4-761I2.5, RPL37P25, OR4K3, OR52A4P, RP11-38G5.3, RPL21P112, BTF3P4, RP11-219I21.1, RPL7L1P8, AC002069.5, SNRPEP3, RP3-455H14.1, ALG1L10P, PKP4P1, RHOXF1P3, MMP21, RP11-129H15.1, GCSHP4,
RPS27P26, RP11-23B7.4, RPS20P24, RP11-489C13.1, SLC9B1P3, RP11-719L21.1, RPL30P5, RPL31P3, RPL14P3, DYNLL1P2, HNRNPA1P64, CDKN3, RP11-182N22.7, AC105402.3, TBC1D3JP, PDCL3P1, ALG1L11P, AC004066.2, RPL23AP89, RPL5P26, RP11-363I22.3, RPL21P116, RPS26P52, PTTG3P, RPL31P35,
KRT18P61, ATP5PBP3, MIP, RP1-6P5.2, CTB-2L9.1, RP11-93L14.1, RPS20P21, HCRTR2, ADIPOR1P2, RPL12P19, CCNB1, ATP5MC1P4, RPL22P22, HMGB1P16, RP11-611O2.2, RPS26P47, RPA2P3, SNRPEP5, TMEM14A, RP11-697H10.1, BTF3P5, AC007899.3, ZNF807P, KLF3P1, RP1-49C23.1,
RP11-778J16.2, HMGB2P1, SMIM18, RP11-402L1.12, NFU1, PPIAP10, PHB1P8, ATP6V0E1P2, C1DP5, GAPDHP27, CTC-463N11.1, AC084219.2, RP11-489M13.1, AC073072.7, RPSAP27, XXBAC-BPG34I8.3, RP11-165N19.2, RP11-810D13.1, RBISP2, CCT5P2, RP1-273G13.2, RP11-395L14.17, CDC42P3, RPS12P23, TMPRSS11A,
RPL21P39, VSNL1, RP11-3K24.2, AC097711.1, KB-1247B1.1, S100Z, AC007618.3, RP11-166N6.3, NAT1, RP11-731J8.1, VPS26AP1, PIGFP1, ZKSCAN4, RP11-977G19.10, NPM1P12, RPS10P20, DNAJA1P2, RPL23AP78, OSTCP4, CDK1, PABPC1P8, RP11-597K23.1, CIB4, RP13-88F20.1, RPL21P2,
GAPDHP69, EPCIP, GLRXP3, NF1P9, CTC-458A3.1, RALYL, PLA2G1B, CKAP2, OR4A49P, RP11-397E7.1, EME1, RP11-54D18.2, RPL21P65, RP11-345J13.1, RP11-214N15.5, CKAP2L, RP5-1174J21.2, MRRFP1, OR7E125P, TOMM20L, CTD-2267D19.4, ATP5PDP1, RPL7P56, RP11-512F24.1, CTD-3131K8.1,
AC006116.13, EIF4A2P1, ADAM1A, CTD-2574D22.6, RPL7AP15, RPLP1P13, RAD1P1, RP1-127B20.4, CKS2, FRG1DP, TOX4P1, RPL32P9, PBK, DAQB-143M3.10, CREM, RP11-841C19.1, RP11-696L21.2, STAG3L4, RPL21P3, RP11-173E2.1, RPS15AP1, GPX6, VDAC1P2, RP11-851M3.1, GPS2P1,
HMGN2P31, CKS1B, RP11-58A11.2, RPS7P4, NACAP5, RP11-83J16.3, ATP5MC2P4, RPL34P26, RPL13AP3, CENPW, RP11-332O19.2, AC013429.5, RP11-22C11.1, RPL15P18, AC013404.1, KPNA2, RP11-401L13.4, AC016549.1, CATSPERT, RPSAP39, NPM1P9, HMGB2, HNRNPA1P59, LRR1, PTPRVP,
PPIAP15, RPL5P3, RPL9P30, CTC-209L16.1, AKNAD1, NACAP8, NPM1P22, RP11-490K7.1, DPPA2, PDCL3P5, RP11-264F23.1, NCAPGP2, HMGN5, PDCL3P6, RPL23AP47, RP11-417L14.1, HMGB1P11, RP11-561C5.4, CTD-2021A8.3, TMSB15A, NLRP13, RP11-42D20.1, RP11-312J18.3, TEX56P, AC091633.2,
NTHL1, HMGB1P30, EIF4A1P4, SLF1, RPL27AP, TIMM8A, RPS3AP49, CENPA, RP11-325L12.3, RP11-793I11.1, RPL7AP73, RP4-612B15.2, RP11-274E7.2, RPL7P46, MRPL58, AC009413.2, CDCA3, RP11-401E9.3, RP5-878I13.1, MAD2L1, RP11-501C14.9, RPL7P30, SETSIP, CHCHD2P6, AC005795.1,
RPL36AP21, RP11-488L18.1, RPS27P14, COX20P2, HMGB1P45, RPL12P39, TRMT112P3, RP11-195C7.2, HMGN2P35, HSPA8P18, ART1, RPS7P11, RPL34P23, RP11-227H15.7, RPL3P8, HMGN2P40, RPL4P3, ZNF502, HSBP1, RPS15AP25, RP11-488C13.1, ATP5F1CP1, NUF2, RP11-777B9.1, RPL23AP20

Transcription factor: MXD3 (MAX dimerization protein 3)
